# positive regulation of isotype switching to IgG isotypes

Organism: Gallus gallus
Source: Gene Ontology annotations
Aspect: biological process
Evidence codes: IEA electronic annotation

Any process that activates or increases the frequency, rate or extent of isotype switching to IgG isotypes.

Genes annotated directly (3):
- PAXIP1 (PAX interacting protein 1): involved in, IEA
- PMS2 (PMS1 homolog 2, mismatch repair system component): involved in, IEA
- MSH2 (mutS homolog 2): involved in, IEA

Identifier: GO:0048304
Synonyms: positive regulation of class switch recombination to IgG isotypes; positive regulation of class switching to IgG isotypes; positive regulation of isotype switch recombination to IgG isotypes; up regulation of isotype switching to IgG isotypes; up-regulation of isotype switching to IgG isotypes; upregulation of isotype switching to IgG isotypes
Parent terms: is a positive regulation of isotype switching; is a regulation of isotype switching to IgG isotypes
Regulates: positively regulates isotype switching to IgG isotypes
